Organism: Homo sapiens
Source: ChEA3 tissue library, fibroblast
Content: genes co-expressed with the factor in samples of this tissue

Co-expressed genes (300):
RP11-333E13.4, NPFFR1, MEFV, PSPN, TRMT9B, MOBP, DOCK8, SRARP, SLC19A3, PROSER3, CYP3A43, CFAP97D1, XPNPEP3, FCRL2, MLXIPL, AC156455.2, SYK, VAV1, RP11-586D19.1, CRX, MKRN9P, TCAM1P, IPO5P1, ANKRD62, PCBD2,
NDRG2, MAS1, ACKR2, LRRD1, TCF23, BCL2L15, ZNF713, LAIR1, RP1-296G17.3, CLEC7A, PLEKHD1, DAPK2, KIR3DX1, HAMP, KB-1980E6.2, TNFSF14, SLC24A4, RP11-252A24.2, GPR157, GNG7, ZNF321P, SLC22A11, SLC36A2, STAC2, PSD4,
AP1S3, LRRC36, SCLY, RP11-1348G14.1, KLRK1, FAM221A, DIRAS2, SPN, PTGES3L, AC110926.4, TMEM40, BDH1, BNIP3P37, AFMID, ADGRF1, CCDC198, SIGLEC10, SPMIP5, PHACTR1, STMND1, SLC16A10, LILRA5, AC016712.1, FRMPD3, RPS6KA5,
ASGR1, CFHR1, MYCBPAP, FUT2, RP11-566K19.12, RIPPLY3, GABPB2, PTCHD1, SWSAP1, C5AR2, PIGR, CNBD2, RNFT2, PRRG4, TAS2R4, CYP1A2, NLRP12, COX6B2, TMEM105, GPR82, KCNK3, PCYT1B, CSF3R, FLG2, IKZF3,
RP11-307A17.2, PAEP, CLNK, ZNF843, ZNF19, RND1, ZNF785, TAF8, SLC15A1, RP11-44D5.1, TMC4, KCNJ16, AC025335.1, YWHAQP5, CA5A, TDRD12, C2orf81, TLCD2, STRN3, FBXO27, TTC22, CFAP92, WDR97, PLA2G2D, PCDHA9,
GSTO2, CIITA, RP11-551L14.4, TRA2A, ZNF793, GAN, C2orf68, MEIOC, ZNF620, MRO, DAND5, ZNF383, GGT6, APOA2, DGKB, TOGARAM2, RNF157, CTCFL, ASB18, FAM180B, ATP1A4, ZNF835, TMEM41B, CD33, LINC03042,
SCIMP, ASPA, CEACAM22P, OPRD1, KCNE3, VSIG1, RP11-339B9.1, RP4-701O16.5, DNAAF1, SLC29A4, RP11-624J6.2, SOX7, PDCD6IPP2, ZNF891, SLC36A3, OTUD6A, ESR2, PRSS40A, SLFN12L, SPATA1, ZNF556, SYTL1, RSPH10B, NPAP1, TRMT10B,
IQCF3, PINLYP, DCDC1, FHIT, SLC13A5, RPS6P20, STAR, TMPRSS11B, CREG2, C5AR1, CATSPERG, FCN1, CD180, SLC26A8, SULT2A1, AC074141.3, ZNF716, LCLAT1, TTLL9, EXOSC6, MIR9-1HG, ZBTB25, NUGGC, TRPM6, AL353898.1,
APOC1P1, PTK6, MAST1, RP11-15G8.1, SHISA9, ALOX12P2, MTCO1P25, ZNF169, RDH13, AGBL2, FAR2P1, CYTH4, HAP1, ACOXL, LGI1, MYO15A, ASRGL1, PAAF1, MZB1, CCL22, RSPH10B2, ABCA13, IQCN, UGT1A1, EMCN,
WNT9B, TMEM41A, ABCB9, RPLP0P2, CCL16, CYP4F11, ABHD1, SH2D3A, AICDA, SLC25A34, NKAP, ZNF284, CSNK1A1, TCEANC, MTND4P30, PEAK3, FAM227A, RP11-745O10.4, CYP4B1, BORCS8, TOR1AIP2, CFAP221, AGBL1, RP1L1, TNFRSF9,
IQCC, KCNA7, SLC52A1, ST8SIA4, CTD-2521M24.4, PSME2P2, LSM12, GP2, RP11-74M13.4, CRB1, INO80C, GSDMA, SPIB, SCARF1, SEC14L4, SPACA6, RP11-597G23.1, PRKN, PSG10P, WBP2NL, GBP6, TMEM191C, KLRD1, P2RX4, SLC25A16,
SLC6A20, RIMS2, NOS2P3, FER1L5, ANKRD44, CCDC30, AMD1P4, MRPS17P1, CFAP107, SLC15A2, FAM76A, EYA3, NPHS1, PPIE, HSP90AA6P, FAM110D, TMEM145, CAPZA1, CARD14, HSD17B13, PPIAL4G, ELOVL7, FRRS1L, INGX, RP11-2I17.1

Transcription factor: TERF2 (telomeric repeat binding factor 2)
